Organism: Rattus norvegicus
Source: Gene Ontology annotations
Aspect: biological process
Evidence codes: IMP mutant phenotype; ISO sequence orthology

Genes annotated directly (2):
- Hsd3b2 (hydroxy-delta-5-steroid dehydrogenase, 3 beta- and steroid delta-isomerase 2): involved in, IMP PMID:16116051
- B2m (beta-2 microglobulin): involved in, ISO

Further genes annotated to more specific terms (4):
- Atp7a (ATPase copper transporting alpha)
- Hamp (hepcidin antimicrobial peptide)
- Iscu (iron-sulfur cluster assembly enzyme)
- Nos1 (nitric oxide synthase 1)

GO term: negative regulation of iron ion transport
Any process that stops, prevents, or reduces the frequency, rate or extent of the directed movement of iron ions into, out of or within a cell, or between cells, by means of some agent such as a transporter or pore.
Identifier: GO:0034757
Synonyms: down regulation of iron ion transport; down-regulation of iron ion transport; downregulation of iron ion transport; negative regulation of iron transport
Parent terms: is a regulation of iron ion transport; is a negative regulation of monoatomic ion transport
Regulates: negatively regulates iron ion transport
Child terms with annotated genes: negative regulation of iron ion transmembrane transport (4)
